Gene set: TG(24:0/14:0/18:4(6Z,9Z,12Z,15Z))
Species: Homo sapiens
Database: Harmonizome dataset HMDB Metabolites of Enzymes
Link: http://www.hmdb.ca/metabolites/HMDB47023
Set type: metabolite
Association: protein-metabolite associations by manual literature curation
Measurement: association by literature curation

Genes (34):
- APOA1 (apolipoprotein A1)
- APOA4 (apolipoprotein A4)
- APOA5 (apolipoprotein A5)
- APOB (apolipoprotein B)
- APOC3 (apolipoprotein C3)
- APOE (apolipoprotein E)
- CD36 (CD36 molecule (CD36 blood group))
- CEL (carboxyl ester lipase)
- CES1 (carboxylesterase 1)
- CETP (cholesteryl ester transfer protein)
- CPT1A (carnitine palmitoyltransferase 1A)
- CPT1B (carnitine palmitoyltransferase 1B)
- CPT2 (carnitine palmitoyltransferase 2)
- DGAT1 (diacylglycerol O-acyltransferase 1)
- DGAT2 (diacylglycerol O-acyltransferase 2)
- LIPA (lipase A, lysosomal acid type)
- LIPC (lipase C, hepatic type)
- LIPE (lipase E, hormone sensitive type)
- LIPF (lipase F, gastric type)
- LIPG (lipase G, endothelial type)
- LPL (lipoprotein lipase)
- MGLL (monoglyceride lipase)
- MOGAT1 (monoacylglycerol O-acyltransferase 1)
- MOGAT2 (monoacylglycerol O-acyltransferase 2)
- MOGAT3 (monoacylglycerol O-acyltransferase 3)
- MTTP (microsomal triglyceride transfer protein)
- P4HB (prolyl 4-hydroxylase subunit beta)
- PLB1 (phospholipase B1)
- PNLIP (pancreatic lipase)
- PNLIPRP1 (pancreatic lipase related protein 1)
- PNLIPRP2 (pancreatic lipase related protein 2 (gene/pseudogene))
- PNPLA3 (patatin like domain 3, 1-acylglycerol-3-phosphate O-acyltransferase)
- PNPLA4 (patatin like domain 4, phospholipase and triacylglycerol lipase)
- SLC27A1 (solute carrier family 27 member 1)
